Organism: Schizosaccharomyces pombe
Source: PomBase single-locus phenotype annotations

Genes whose perturbation gives this phenotype (4):
- srw1 (substrate-specific mitotic G1 APC coactivator Srw1/Ste9): srw1-MutPste9 (nucleotide_mutation, Not assayed or wild type, Flow cytometry data) PMID:21118960; srw1delta (deletion, Flow cytometry data) PMID:21118960
- rum1 (CDK inhibitor Rum1): rum1-BM1AA (amino_acid_mutation, Not assayed or wild type, Flow cytometry data) PMID:32361273
- zfs1 (zinc finger protein): zfs1delta (deletion, Flow cytometry data) PMID:29084823
- reb1 (RNA polymerase I transcription termination factor/ RNA polymerase II transcription factor Reb1): reb1delta (deletion, Flow cytometry data) PMID:21118960

Phenotype: decreased and delayed cell cycle arrest in mitotic G1 phase in response to nitrogen starvation
A cellular process phenotype in which cell cycle arrest in response to nitrogen starvation occurs in G1 phase, but its occurrence is decreased and begins later than normal.
Identifier: FYPO:0004233
Synonyms: decreased and delayed cell cycle arrest in mitotic G1 phase during cellular response to nitrogen starvation; decreased and delayed cell cycle arrest in mitotic G1 phase in response to nitrogen depletion; decreased and delayed cell cycle arrest in mitotic G1 phase in response to nitrogen deprivation; decreased and delayed mitotic cell cycle arrest in G1 phase in response to nitrogen starvation; decreased and delayed mitotic G1 arrest in response to nitrogen starvation; decreased and delayed nitrogen deprivation-induced G1 arrest
Parent terms: is a delayed onset of cell cycle arrest in mitotic G1 phase in response to nitrogen starvation
